RBM22 human tf ARCHS4 coexpression
Homo sapiens, Enrichr library ARCHS4 TFs Coexp

Set type: genes whose expression correlates most with the named gene across public RNA-seq samples
Resource: http://amp.pharm.mssm.edu/archs4

Genes (299):
AC013264.1, AC092835.2, AC105052.1, ADAM8, ADGRE2, ADGRE5, AIF1, AK2, ANP32B, AOAH, APEX2, ARHGAP30, ARHGAP4, ARHGAP45, ARHGEF6, ARPC3, ARRB2, ASCC2, ASXL3, ATG16L2, ATXN1L, BCL3, BRD2, BRD8, BRPF1,
BST2, BTF3, C11orf21, C19orf38, CAPZB, CBFA2T3, CCDC186, CCDC71, CCDC97, CD247, CD37, CD40, CD5, CD53, CD83, CDC25B, CEP19, CHD6, CHRNB3, CLK1, CNPPD1, COTL1, CPNE1, CREB3L4, CRTC2,
CSK, CSNK2B, CSRNP1, CTC-412M14.5, CTU2, CWC22, CYTH1, CYTH4, CYTIP, DAZAP2, DDX39A, DDX5, DEF6, DENND1C, DIAPH1, DOCK2, DPEP2, DRAM2, DUSP5, E2F4, EHD1, EIF1, EIF3D, EIF3G, ELF2,
ETV6, EVI2B, FBXL3, FBXO4, FCHSD2, FERMT3, FMNL1, GBA1LP, GCSHP3, GEMIN4, GMEB2, GMIP, GPSM3, GRB2, GRK2, GTF2B, HCLS1, HDAC1, HECA, HLX, HMGB2, HMGN2, HNRNPA3P5, HNRNPC, HNRNPK,
HNRNPR, HS1BP3, HYAL3, IFNGR2, IKBKE, IL10RA, IL16, ILF2, INIP, INPP5D, IRF2, IRF5, IST1, JAK3, KCNN4, LACTB, LAPTM5, LCP1, LCP2, LGALS9, LILRB2, LIME1, LPAR5, LTB, LYL1,
LYN, M6PR, MACROH2A1, MAGOH, MAP3K8, MAP4K2, MBIP, MCL1, MCM7, MCRS1, MFSD12, MOB3A, MSN, MTF1, MYD88, MYO1G, NCAPD3, NCF4, NCKAP1L, NDUFA9P1, NFKB1, NFKB2, NFKBID, NOD1, NOP2,
NRAS, NRROS, NUP50, NUP62, NXF1, OSCAR, OSER1, OXT, PA2G4, PARVG, PCBP1, PCDH15, PCDHGA2, PCIF1, PCNA, PDE4B, PGM2, PIK3R5, PIM3, PLAGL2, PLEK, PNP, PPIF, PPP1R15A, PPP1R15B,
PPP1R18, PPP1R8, PPP2R5A, PPP6C, PRCC, PRKCD, PRKD2, PRMT5, PRR13, PRR14, PSMB10, PTGER2, PTPN22, PTPN6, PTPRE, PUS3, RAB37, RAB8A, RAC2, RAE1, RASAL3, RASGRP2, RBM3, RBM8A, RCSD1,
RELA, RELB, RELT, RGS19, RHOA, RHOG, RIN3, RNF19B, RNF216P1, RNF40, RP1-37M3.8, RP11-165H4.2, RP11-179H18.5, RP11-234N17.1, RP11-326E7.1, RP11-351O1.4, RP11-366I13.3, RP11-380G5.3, RP11-403I13.10, RP11-420K14.2, RP11-745A24.2, RP3-348I23.3, RP4-756H11.5, RPL13AP7, RPL14P5,
RPL29, RPL29P33, RPL36A-HNRNPH2, RPL3P10, RPL5P29, RPS10P3, RPS12, RPS4X, RTF2, SCAMP3, SCAPER, SEMA4A, SEPTIN6, SERTAD2, SESN2, SF3B4, SFT2D3, SHKBP1, SIPA1, SIRPB1, SLC25A19, SLC25A28, SLC25A30, SLC43A3, SLCO3A1,
SMAP2, SOCS3, SP2, SPI1, SRRT, SRSF11, SRSF7, STK38, STX11, STXBP2, TAB2, TAGLN2, TALDO1, TANK, TBP, TGFB1, THEMIS2, TICAM1, TLNRD1, TMEM115, TNFRSF1B, TNFRSF25, TNIP1, TOPBP1, TRAF1,
TRAFD1, TRAPPC14, TRIM21, TRIM25, TRIM26, TRMO, TRMT61A, TTC31, TYROBP, UBC, UHRF2, UHRF2P1, UNC13D, VAV1, VSIR, WAS, WBP11, XAB2, YJU2, YRDC, ZBTB17, ZC3H12A, ZNF624, ZWINT
